# UCAUUUU

Organism: Mus musculus
Source: miEAA, miRBase Seed family mature

microRNAs (1):
- mmu-miR-153-5p
